post-chaperonin tubulin folding pathway
Schizosaccharomyces pombe, Gene Ontology annotations

Completion of folding of alpha- and beta-tubulin; takes place subsequent to chaperonin-mediated partial folding; mediated by a complex of folding cofactors.

Identifier: GO:0007023
Parent terms: is a tubulin complex assembly
Aspect: biological process
Evidence codes: IBA biological aspect of ancestor; IEA electronic annotation; IGI genetic interaction; IMP mutant phenotype

Genes annotated directly (5):
- alp1 (tubulin-specific chaperone cofactor D Alp1): involved in, IMP PMID:10473641; IEA
- alp11 (tubulin-specific chaperone cofactor B): involved in, IMP PMID:10473641
- alp21 (tubulin-specific chaperone cofactor E): involved in, IMP PMID:10473641; IBA
- alp31 (tubulin-specific chaperone cofactor A Alp31): involved in, IGI with nda3 PMID:10978278; IEA
- tbc1 (tubulin specific chaperone cofactor C Tbc1): involved in, IEA; IBA
